DNA damage response
Xenopus tropicalis, Gene Ontology annotations

Any process that results in a change in state or activity of a cell (in terms of movement, secretion, enzyme production, gene expression, etc.) as a result of a stimulus indicating damage to its DNA from environmental insults or errors during metabolism.

Identifier: GO:0006974
Synonyms: cellular DNA damage response; cellular response to DNA damage stimulus; response to genotoxic stress
Parent terms: is a cellular response to stress
Child terms with annotated genes: DNA repair (272); DNA damage tolerance (14); intrinsic apoptotic signaling pathway in response to DNA damage (23); signal transduction in response to DNA damage (42); telomere maintenance in response to DNA damage (3); DNA repair-dependent chromatin remodeling (7)
Aspect: biological process
Evidence codes: IBA biological aspect of ancestor; IEA electronic annotation; IMP mutant phenotype; ISS sequence or structural similarity

Genes annotated directly (6):
- dtl (denticleless E3 ubiquitin protein ligase homolog): acts upstream of or within, IMP PMID:16949367; ISS; IEA
- sprtn (SprT-like N-terminal domain): acts upstream of or within, IEA; ISS | involved in, IBA
- wdr48 (WD repeat domain 48): acts upstream of or within, ISS; IEA
- pclaf (PCNA clamp associated factor): acts upstream of or within, IEA; ISS
- dcph1 (damage control phosphatase 1): acts upstream of or within, ISS | involved in, IBA
- hmces (5-hydroxymethylcytosine binding, ES cell specific): acts upstream of or within, IEA; ISS

Genes annotated directly: acts upstream of or within, IEA (19):
alkbh7, atm, brca1, gcna, hpf1, inip, LOC116407964, mbd4, msh6, nbn, pms2, pnkp, poli, rad18, rev1, rev3l, rnf8, tipin, XB22065613

Genes annotated directly: acts upstream of or within, ISS (12):
mastl nsmce1 vcp mcm8 nabp2 batf wac usp10 usp47 rnf168 fbxo31 rbm24

Genes annotated directly: acts upstream of or within, IEA | involved in, IBA (27):
brat1 cul4a helb kin LOC100485137 LOC100489893 LOC100490068 LOC100498470 LOC101732098 LOC101732851 LOC101732909 LOC101733166 LOC105948377 LOC105948379 LOC116407532 LOC116407533 LOC116407534 LOC116407689 LOC116407743 LOC116407805 LOC116407963 LOC116408069 LOC116408078 LOC116408710 LOC116408712
paxip1 sprtnl2

Genes annotated directly: involved in, IBA (32):
- apbb1 (amyloid beta (A4) precursor protein-binding, family B, member 1 (Fe65))
- baz1b (bromodomain adjacent to zinc finger domain 1B)
- cdkn1a (cyclin-dependent kinase inhibitor 1A)
- cgas (cyclic GMP-AMP synthase)
- cul4b (cullin 4B)
- etaa1 (ETAA1, ATR kinase activator)
- fancf (FA complementation group F)
- fancg (FA complementation group G)
- helz2 (helicase with zinc finger 2, transcriptional coactivator)
- ighmbp2 (immunoglobulin mu DNA binding protein 2)
- LOC105948375
- lyn (LYN proto-oncogene, Src family tyrosine kinase)
- macrod1 (MACRO domain containing 1)
- macrod2 (MACRO domain containing 2)
- mdc1 (mediator of DNA damage checkpoint 1)
- otub1 (OTU deubiquitinase, ubiquitin aldehyde binding 1)
- plk3 (polo-like kinase 3)
- plk5 (polo like kinase 5 (inactive))
- pole3 (polymerase (DNA directed), epsilon 3, accessory subunit)
- ppp4r3a (protein phosphatase 4 regulatory subunit 3A)
- ppp4r3b (protein phosphatase 4 regulatory subunit 3B)
- shprh (SNF2 histone linker PHD RING helicase, E3 ubiquitin protein ligase)
- sirt1 (sirtuin 1)
- slf1 (SMC5-SMC6 complex localization factor 1)
- susd6 (sushi domain containing 6)
- trip12 (thyroid hormone receptor interactor 12)
- uba1 (ubiquitin like modifier activating enzyme 1)
- uba6 (ubiquitin-like modifier activating enzyme 6)
- vrk1 (VRK serine/threonine kinase 1)
- vrk2 (VRK serine/threonine kinase 2)
- vrk3 (VRK serine/threonine kinase 3)
- zdhhc16 (zinc finger, DHHC-type containing 16)

Further genes annotated to more specific terms (292):
mms22l, fanca, poldip2, leprotl1, atrip, fancbl, mutyh, LOC100145162, spo11, neurl4, chn2, polb, ung, lig1, swsap1, polm, uvrag, zranb3, rfwd3, ercc5, nsmce2, dmap1, dclre1c, mad2l2, eme1,
lig3, mgmt, gtf2h2, mcm6.2, pole2, mcph1, rpa3, ino80, rhno1, supt16h, chek2, smarcad1, mta1, mcm4, casp9, ddb1, faap24, tonsl, nsmce4a, rfc5, hus1, ercc2, LOC101734738, rfc1, dntt,
prkdc, mcm7, ddb2, crip1, mpg, fancd2, fen1, uvssa, LOC100490020, pola1, rpa1, hrob, huwe1, cdc45, bak1, nipbl, mcm5, fbh1, zmcm3, cry-dash, trip13, brca2, fancm, alkbh2, mgme1,
rmi2, aptx, gins2, mnat1, msh4, nucks1, donson, rad51ap1, rdm1, mus81, eme2, swi5, babam1, mcm2, foxm1, brcc3, dmc1, fignl1, ube2a, pold1, top3a, LOC116407079, recql, brip1, gtf2h1,
LOC116409665, fance, rtel1, eif2ak4, rnf138, parp2, sem1, poln, smarcal1, mcmdc2, rfc3, ercc8, tp73, tp63, topors, LOC108645394, rfc2, ercc4, polk, cdc7, top3b, LOC100495796, actr8, rps6ka6, vcpip1,
trex2, mcm6, gtf2h5, fanci, ddx1, chek1, wrn, ercc6l2, mcm9, rad9a, bok, recql4, rad17, brme1, LOC100491855, fancl, rad51c, rnaseh2a, rad23b, ogg1, nhej1, LOC100497907, palb2, polq, hells,
cdk1, fancb, mlh3, gtf2h3, LOC100145131, cdca5, pole, timeless, rad21, msh5, smc6, msh3, rfc4, fmr1, gtf2h4, rad54b, xrcc4, nthl1, pif1, bcl2, rad50, faap100, ube2n, helq, paxx,
bax, rad9b, mlh1, topbp1, rad52, hipk2, aplf, slx1a, recql5, blm, abraxas1, exo1, parp1, poll, ttf2, six6os1, tp53, pms1, trrap, tex264, ercc6l, fancc, wdhd1, dclre1b, fan1,
adprs, msh2, ercc6, sirt7, uimc1, smug1, rpa2, bcl2l1, alkbh3, hltf, rec8, polr2i, atr, zswim7, kat5, neil2, uri1, cdip1, rbbp8, mpnd, terf2, xrcc6, xpc, XB5765667, xrcc1,
tdg, LOC101732237, ercc3, gins4, bcl2l2, smc5, zfyve26, proser1, smc6.2, dot1l, polh, eepd1, sycp1, tdp1, mcl1, ap5s1, dclre1a, plk1, csnk2a1, rad51d, LOC101735078, parp3, mbtd1, babam2, fto,
rad1, fzd7, rad54l, neil3, neil1, ube2b, xrcc3, wrnip1, spata22, mysm1, ep400, ppp4c, LOC100496021, rad51, rmi1, apex1, ankle1, primpol, tp53bp1, hipk1, slx4, hic1, smchd1, mre11, sfr1,
usp28, pold3, clspn, rnf169, xpa, hic2, xrcc5, ercc1, ube2u, xndc1n, cenpx, kdm1a, lig4, spidr, xrcc2, terf2ip, apex2
